Organism: Homo sapiens
Source: ChEA3 tissue library, lung
Content: genes co-expressed with the factor in samples of this tissue

Co-expressed genes (300):
FERD3L, KIF5C, AC092159.1, UNC5A, KCNK16, IGLVIVOR22-1, ZIC5, SLC17A6, ELAVL2, ZIC2, NHLH2, STMN4, GK2, CABP7, OR10R3P, DUSP26, EPHA8, SEZ6L, OR10R2, CBLN1, NETO1, KCNQ2, CHD5, INSM1, GNG3,
CDK5R1, TRIM9, TMEM151B, CPLX1, UNC13A, IGFBPL1, CNTNAP2, DCX, SNAP91, SCG3, EBF3, CKM, ATP1A3, FOXG1, ADAM22, RP11-408E5.4, CNGB3, SCRT1, CARMIL3, SCAMP5, KRTAP5-1, INS, DTX1, NEUROD6, GGACT,
CCDC188, TUBA3C, CACNA1B, TMEM121B, KIF1A, SNCB, INSRR, TUB, KIF5A, GNAO1, SH3GL2, KCND2, MEP1B, NOL4, GABRB2, ARHGEF4, ADGRL1, MAPT, CT47A1, RGS8, TTC9B, VENTXP5, CAMKV, TTBK1, HOXA9,
PRPH, CELF3, SYP, CHGA, LBX1, GDAP1L1, PRIMA1, GCK, SLC8A2, ACTL6B, SSTR3, STMN3, GPRIN1, BHLHE22, VWA5B2, BRSK2, NDUFS5, ADCYAP1, ST8SIA3, MARCHF11, CAMK2N2, LHFPL4, KIF26A, UTS2R, SCGN,
DDC, MAST1, PODXL2, SEPTIN3, FOXO6, TMEM63C, CARTPT, ADAM11, KRT71, VCX2, RNF182, NRXN2, C2CD4C, SPATA31E1, HOXD10, THSD7B, ANGPTL7, GRM4, CCDC154, NRXN1, SLC26A10P, DLX1, TMOD2, LY6H, TMEM179,
PPP1R17, KLHL14, L1CAM, CAMK2B, GRM2, PPFIA2, NMNAT2, TLCD3B, XKR7, TMEM74, RP3-422G23.4, HEPACAM2, AKIRIN1, WNK2, EML6, ANKRD13B, NKAIN1, MTCL3, SYN1, HOXA10, BMP8B, PEG10, RIPPLY2, PAX4, RP11-483E23.4,
PDIA2, BRSK1, COCH, NEUROD1, CKB, ASPNAT, SYT4, OLFM3, NEUROD4, STXBP5L, KCNK17, PGBD5, MAPK8IP1, KCNC1, RP11-404O13.4, PHF21B, MAPK8IP2, STMN2, KCNA1, PSIP1, AGAP1, CELSR3, CHRNB2, RP3-403A15.5, TUBA1A,
CDK5R2, SNAI1P1, PPFIA4, NTN3, GAP43, ATP2B3, DTNA, HRH3, CCDC92B, CELSR2, TUBB2B, CRMP1, CUX2, NPTXR, KCNH4, SOWAHA, HS3ST5, NGB, FBLL1, FBXO41, BSN, SARM1, DNAJC6, BEX1, RP11-632K21.3,
BMP8A, CTD-2105E13.6, SLC6A15, STX1A, DPYSL5, CNIH2, TMEM184A, KLHL23, PAGE1, ANKRD34C, LHX2, PAICS, GRIA2, MYEF2, TRIT1, EIF4E1B, CRACD, GSE1, USP41P, AC005178.1, RIMS4, PPM1E, CKMT1B, RIMS3, TMEFF1,
ACAP3, HOXD13, CHRM4, UBE2QL1, MYC, DDN, HOXD3, TMEM151A, ST8SIA5, INA, SRRM3, GSTM3P1, FEZF1, TSPEAR, CATSPERQ, TMEM198, DACH1, CCDC178, PRAMEF10, NALF2, SSX1, RPRML, PCDH8, ST18, GRIN2C,
AVPR2, RP11-402P6.9, FBXL16, BTBD17, RUNDC3A, CDKN2C, CADPS, ELAVL3, AC009336.19, DLX3, SYN2, DPY19L2, RAB39A, TNPO2, SPTBN4, PGAP1, RP13-77O11.8, SSX15P, XPO5, POLE, CLTCL1, ABCC8, FSD1, SPMAP2, PRDM8,
ARVCF, RCOR2, CEND1, CA10, ILF3, ZNF74, NSG1, NSMF, TP73, TARDBPP2, MEST, UNC79, GRIN1, AGT, LOC102724560, ARHGAP33, PPDPFL, HOXA10-HOXA9, LMAN1L, RIMBP2, SULT4A1, KCNJ4, LMO1, IGSF9B, TMEM145

Transcription factor: BARHL1 (BarH like homeobox 1)
